# base-excision repair, AP site formation via deaminated base removal

Organism: Escherichia coli K-12
Source: Gene Ontology annotations
Aspect: biological process
Evidence codes: IBA biological aspect of ancestor; IDA direct assay

A base-excision repair, AP site formation process occurring via excision of a deaminated base.

Genes annotated directly (3):
- ung (uracil-DNA glycosylase): involved in, IDA PMID:324994; IBA
- lhr (ATP-dependent helicase Lhr): involved in, IDA PMID:37452011
- nth (endonuclease III): acts upstream of or within, IDA PMID:30590231

Identifier: GO:0097510
Parent terms: is a base-excision repair, AP site formation
